GO term: histone H3K36me2/H3K36me3 demethylase activity
Species: Drosophila melanogaster
Database: Gene Ontology annotations
Description: Catalysis of the removal of a methyl group from a tri- or a dimethyl-lysine residue at position 36 of the histone H3 protein. This is a dioxygenase reaction that is dependent on Fe(II) and 2-oxoglutarate.
Identifier: GO:0140681
Synonyms: histone H3-tri/dimethyl-lysine-36 demethylase activity
Parent terms: is a histone H3K36 demethylase activity
Aspect: molecular function
Evidence codes: IDA direct assay; IEA electronic annotation; IMP mutant phenotype

Genes annotated directly (2):
- Kdm4A (Lysine demethylase 4A): enables, IMP PMID:18375980; IDA PMID:19061644; IEA
- Kdm4B (Lysine demethylase 4B): enables, IMP PMID:18375980; IDA PMID:19061644; IEA
